Organism: Homo sapiens
Source: Enrichr library Rummagene transcription factors
Set type: gene sets mined from supplementary tables of open-access papers
Resource: https://rummagene.com/

Genes (33):
- CASP8 (caspase 8)
- CCDC85C (coiled-coil domain containing 85C)
- CCDC93 (CCC complex scaffolding subunit CCDC93)
- CD200 (CD200 molecule)
- CEP44 (centrosomal protein 44)
- CLK3 (CDC like kinase 3)
- CYSLTR1 (cysteinyl leukotriene receptor 1)
- DVL3 (dishevelled segment polarity protein 3)
- EIF4EBP2 (eukaryotic translation initiation factor 4E binding protein 2)
- GLDN (gliomedin)
- H6PD (hexose-6-phosphate dehydrogenase/glucose 1-dehydrogenase)
- HMOX2 (heme oxygenase 2)
- HYDIN (HYDIN axonemal central pair apparatus protein)
- ID3 (inhibitor of DNA binding 3)
- LIFR (LIF receptor subunit alpha)
- LRRC14B (leucine rich repeat containing 14B)
- MAP3K7 (mitogen-activated protein kinase kinase kinase 7)
- NCOA1 (nuclear receptor coactivator 1)
- PAF1 (PAF1 component of Paf1/RNA polymerase II complex)
- PIGT (phosphatidylinositol glycan anchor biosynthesis class T)
- PWWP2A (PWWP domain containing 2A)
- REEP2 (receptor accessory protein 2)
- SEC31A (SEC31 homolog A, COPII component)
- SLC10A1 (solute carrier family 10 member 1)
- SLC67A2 (solute carrier family 67 member 2)
- SLC9A2 (solute carrier family 9 member A2)
- SLMAP (sarcolemma associated protein)
- SPDYE4 (speedy/RINGO cell cycle regulator family member E4)
- TMPRSS6 (transmembrane serine protease 6)
- TRAPPC8 (trafficking protein particle complex subunit 8)
- UFL1 (UFM1 specific ligase 1)
- WIPF3 (WAS/WASL interacting protein family member 3)
- WSCD1 (WSC domain sialate O sulfotransferase 1)

Set: PMC10290283-biol-2022-0622-sm3.pdf-234-MSC MSC
Study: PMC10290283
